# Pentose phosphate pathway

Organism: Gallus gallus
Source: miEAA, KEGG mature

microRNAs (2):
- gga-miR-302b-3p
- gga-miR-17-5p
